# protein deglutarylation

Organism: Bos taurus
Source: Gene Ontology annotations
Aspect: biological process
Evidence codes: ISS sequence or structural similarity

The removal of a glutaryl group (CO-CH2-CH2-CH2-CO) from a residue in a peptide or protein.

Genes annotated directly (1):
- SIRT7 (sirtuin 7): involved in, ISS

Identifier: GO:0061698
Parent terms: is a protein deacylation
